PMC10256830-main.pdf-1-CDKL2 CDKL2
Homo sapiens, Enrichr library Rummagene kinases

Study: PMC10256830
Set type: gene sets mined from supplementary tables of open-access papers
Resource: https://rummagene.com/

Genes (22):
ACADSB, ACAT1, ALDH6A1, ANK3, AUH, BPHL, CA4, CDKL1, CLCN5, EPB41L5, FREM2, HIBCH, L2HGDH, MYL3, NDRG2, NR3C2, PANK1, PCCA, PRKD1, TMEM174, TRPM3, WDR72
